Organism: Homo sapiens
Source: ChEA3, literature ChIP-seq library
Content: genes bound by the factor in one published ChIP-seq study

Putative targets (1872):
RHBDL1, WASH2P, ASAP1, ANKRD52, OR52K2, PPTC7, CCDC93, CCDC85C, RALGAPA1, TLE1, LOXL1, SIGLEC6, OTUB1, CACNG5, SPART, KCNN2, ZDHHC1, DNAJC6, PPIL4, BHLHA15, LCE1D, DEFB134, TRRAP, ULBP2, FAM13C,
MIR520A, CDY2B, F11, PTGER4, NDUFA12, MIR148A, ANKRD1, RFPL4A, TAPT1, STAG3L4, KCNH6, STAT1, MAML3, RIDA, OLIG3, DDX59, PALD1, CFAP58, ZNF660, HINFP, SPATA19, SLC30A8, CIDEA, FOXE1, HAMP,
UBL7, HOXA7, ZNF234, RPL23A, CYP24A1, CRACR2A, SPESP1, KIAA1614, RGS5, POLB, MEF2D, MVK, RFX6, ZNF462, XGY2, RPUSD2, CD163L1, TMED10P1, CT45A6, MAGOHB, BTNL3, BASP1-AS1, ABLIM3, CCNA2, GPR142,
LETM2, PPM1J, PIH1D2, COG1, MIR563, MTFR1, ID2B, KLHL34, PGBD3, BID, FCN3, TBC1D12, SNORA21, OTULIN, PIK3IP1, SPRR3, PCF11, CHST13, CALB1, ZNF322P1, H2BC18, MORN2, OR1L4, SUGT1P3, GPSM2,
CCR3, AGTRAP, WFDC13, FBL, SLC7A6, SLC9A8, DENR, FBXO27, BRD4, BAIAP2L1, MRAP, RETREG3, KLHL9, ERAP1, LGR6, PRPS2, CCN6, TAF6, FBXO21, HOXA5, SLC12A8, CD63, GPR155, SLC5A9, HAO2,
UBE2W, ACER1, SLC7A11, APOA4, SCAMP2, VNN2, UBLCP1, ETNK1, MED27, ENY2, DDX17, FRMPD1, TMCO4, SLC18A1, CACNA1D, NDUFS1, PHIP, ST6GALNAC1, KLHL8, SH3BGRL3, HSD17B13, CDKL2, ZNF592, ZNF274, MYL9,
ADRB1, SGSH, OR8B8, MRPL38, FKTN, KCND3, ANKRA2, CEP192, PRKCI, MIR885, SESN3, UGT1A8, PSTPIP1, CLPB, SUPT16H, RPL37, SCARNA27, OR6K2, OR2A5, CLNK, KCNJ2, TSR1, LIX1, ACYP2, SNORA16B,
FER1L4, OR4D9, CD79B, RGP1, ZNF610, NFIB, ALAS2, HOXA4, AKAP17A, BAG4, RPRD1B, PMCH, NIPAL4, SELENON, TRIM71, ARG2, UST, PPM1K, CORO6, PSMD6, ANKRD27, MORF4L1, MGAT5B, MRPS16, TXNRD1,
LDHAL6B, NOSIP, TRAFD1, PRSS1, EML6, CDH6, LRRC1, ZMYM5, VPS33B, PAPSS1, KRTAP21-2, CCDC127, HSD11B1, HCN4, CBY1, GRAMD4, RPN2, TMC3, INTS4P2, PEX1, MYBPC2, TSC22D1, ADD1, IL12B, CFAP70,
STRA8, ACOT13, ODF2L, ADAM32, SCLT1, MFAP3, TBKBP1, KYAT3, PRRX1, FEZF2, TMF1, ZSCAN18, PDHB, PGLYRP2, MYO3B, WDR5B, AMELX, SLC14A2, AKNA, CCDC81, COX5B, EID2B, MPZL1, F13A1, STRIP1,
ST8SIA2, KRTAP5-6, MGMT, SEL1L3, GIMAP2, RPL27A, GFM1, RRH, PSCA, MLXIPL, CALHM4, OLR1, THBD, CAV1, STRN3, EEF1AKMT1, RPS6KA5, TRAPPC3, TTC38, TPCN1, PNLIP, BAZ2B, PTPN3, MOB3B, PTX3,
SVBP, MIR632, TFCP2L1, KRT10-AS1, DOP1B, FAM47E, DPEP3, DNMT3L, DDX18, G6PC2, MRAP2, LRP12, H3C2, SLC22A5, FAM110A, ACKR2, NLRP13, MAL2, GOLT1B, GOSR2, MEIG1, HOXD13, BEND6, ART4, TRDMT1,
LCT, DEFB114, HDHD5-AS1, ENTREP2, FKBP11, UQCRC1, NUP42, CEACAM4, TMEM207, HMGN1, TSSC4, RBL1, COG2, AP1G1, GOPC, ALKAL2, TXNL1, SLF2, GPR83, TTC1, TP53BP2, IGSF9B, ZNF17, PAG1, EXT2,
RPL22, AFAP1L1, KLHL35, SLC25A30, ZFP36L1, CISH, AMN1, FRAS1, PTH, ASL, ATP5PB, ARHGDIB, CWC25, PALM, TRIB1, ZBTB2, SNRNP27, RASAL3, MTMR12, TLR10, AUTS2, MAP3K4, ZNF383, IL13RA1, EHF,
PGM1, WWC3, SYT12, IGLL3P, CHRNA3, CD34, CRH, ISLR, NDUFAF2, ZDHHC6, NUDT10, B3GALT5, PIP, MARK1, THRB, SEC22C, HIP1R, FTH1P3, PPP1R3B, STARD3NL, VLDLR, EFR3A, MED18, ESR1, DLG2,
DICER1-AS1, ZNF816, BCAR4, CNPY2, ATP1B2, TEX261, FOXD1, TLR8, PLPP1, SHMT2, LCE3B, PPP2R2B, MED23, KLF9, RPL13A, NAA40, KLHL2, FBXO44, TXK, ACOT7, NWD1, RUVBL1, UGGT1, RTCA, GAREM1,
SLC66A1, METTL17, ATP2A3, SOD1, DEFB121, CHIA, BPIFA4P, ITPKC, SEC14L5, TARBP1, RIN2, BMP2K, PSKH2, AGA, NKX3-1, SHC3, ST3GAL1, ASNSD1, OTOF, PI15, PCDHGA3, LYZL4, PMPCA, APOD, ZFAND6,
MAP4, MIR548Q, RPL13AP6, LY9, ITIH2, RNF222, NPSR1-AS1, CHST10, RTP3, HOMER3, RNF217-AS1, SLC75A1, KCNC2, ICAM4, PIP5KL1, UGT1A7, TAS2R16, B3GAT1, NRG2, PDPN, HGF, SLC25A35, TXNDC17, KRT37, TOX,
TMEM109, RBM25, TMX3, XAF1, SLC10A1, PECAM1, FGF17, DDX49, BBOX1, SETD5, SPRY1, GMPPA, NTRK3, ZBED5, ERAL1, FIBCD1, STAT4, ZNF784, MIR491, C2CD2, MAP1A, GPRC5D, ZNF551, POLR3E, SLC2A7,
USP20, LAMB4, MRPS27, RIPOR2, APLNR, RSPO2, STOX2, TRIM2, NET1, CWF19L2, HTR1A, CTSW, OTULINL, ANKRD33, DLD, RAB25, PLA2G12B, FABP2, IFNA2, GBA2, SLC44A2, DNAJC12, CD3E, LHFPL6, CREB5,
TSPAN14, SSTR4, RBMS1, GLRX, CLU, S100A11, CMBL, DCUN1D4, NFYB, SLC10A7, PRPS1, OR5B21, PLEC, MSTN, CPPED1, COPS7A, MXD3, MYRIP, WBP4, DDX52, DPAGT1, NPTX1, OPN1SW, EXO1, ASF1A,
TP53RK, LINC00052, PLPPR5, ABCA10, RAB31, SIX4, PVT1, ARL4A, FBXO6, SLC5A8, CX3CR1, FERMT3, NPAS4, ALPL, KLK8, AKAP1, FYN, CRNN, TRAM2, TMEM9, OR51E2, PUM2, TRIM7, MYLK4, LELP1,
RABGGTA, GADD45G, NEK3, BPIFC, RAB27A, B3GALT1, GSC2, SYNDIG1L, UBE2F, CCL27, ADGRL4, KRT86, ARHGAP11A, CNNM1, SNORA71D, DNAJC28, CES3, ENPP4, ZNF277, OR10H2, ANKMY2, ATL3, PPFIBP2, SHE, PISD,
PCK1, TMPRSS5, SNORD115-26, PHOX2B, ANKRD35, FOXN4, PGK2, GLRA3, ADRA1B, CCL4, SPTBN2, FGL2, CD244, AGT, MAX, SNRPG, NUP155, EIF4E1B, TSHB, OR10A7, STAMBP, CTNNBL1, MYO16, DRG1, PASK,
SPTB, KLKP1, LINC00222, LIG4, TOP3B, DNAJC15, CHAF1B, TRIM53AP, BBS10, LACTB2, KRTAP1-5, GALC, DHX36, VANGL1, DCK, MRPL48, SPDYC, TSPAN32, ZMYM4, ERRFI1, SNORD15A, IFNA8, POTED, PHF21A, SLC25A6,
LAMC3, CPAP, MTMR14, DENND11, FTSJ1, ZNF780B, ATF7IP2, ATXN7, ACTR2, FGD2, RAB35, HIBCH, KDELR1, WDR53, PLA2G4C, GPR119, WTAP, FRMD4B, MBL1P, MKNK1, AR, GPR152, SPR, DNAJA3, OBSL1,
CORT, MMP7, NIPAL2, F11R, SIGLEC1, ECE2, AFG3L2, CPEB4, IGDCC4, APP, NFE2L1, INPP1, TTC5, TTC21A, TBXAS1, BDH1, OLFML1, CPQ, ANAPC1, NAV2, CRISP3, MMAB, LRRC17, MYL12A, EFCC1,
SLC22A10, CLEC11A, SLC31A2, KCNIP1, CTSG, FMNL1, FIP1L1, SAMSN1, OPN4, PKIB, TRIM32, RCN3, SEMA3D, PGM2L1, SLC17A2, EIF1, RNF144A, FAN1, ARFIP1, DSCR8, HEATR3, ABI3, KLRG2, CD58, BCL11B,
DEFB128, KRT5, DIAPH3, EPHA2, FABP9, SNORD94, KATNAL2, RCBTB2, FIBP, CYP4V2, OR8B12, KDM1A, DYNLL1, GPRASP2, MATN3, KRT6B, DNM3, GSX1, PLAG1, SDF2, SDS, MALAT1, SLC30A3, PRKD1, ANXA2P1,
SOX6, CRYZL1, POLA2, LDLRAD2, DCD, SLC25A13, MIR623, RRAGC, MED9, OR10K2, GSTO2, PRKAG2, TMED8, OVCA2, SH3BGR, JADE1, ATP8B4, SLC25A45, SLC5A7, NCEH1, CLEC7A, TEX15, RXFP2, ZNF280A, HERC2P2,
PDE6A, PTCH1, CYP2A6, FEM1C, DPY19L2P4, SLC25A32, LCE2B, STAM2, BCAS3, UFM1, FCRLA, AK5, SNORA70C, EDF1, CRTAM, RAB6A, PRDX5, TMEM132C, CHMP4C, RSAD2, IFT56, DIPK1C, TMEM144, MTMR2, TMEM37,
PARS2, ACY1, RBM4, PITPNM3, GYG1, NGLY1, RNF111, IGFBP1, ATXN3, KCNA2, OR1J2, ZFYVE26, FLOT2, HTR5A, SNHG11, CTAGE4, CDYL2, USP43, PAICS, VIRMA, IFNG, FOXN1, ELMOD2, TPH1, TMEM205,
ATL1, NOL11, HNRNPU, CSTF2T, LINC00189, MIR580, NPAT, FGFR1, PRSS50, TMSB4XP8, KLK9, OR2A7, WHRN, GAL3ST3, CLASP1, ADGRF3, TMEM132E, COG3, ZNF697, CAPN14, EEF2K, RNF41, CA12, ZNF678, HS3ST1,
LOXL4, CTNND2, SERBP1, NBPF10, PARD3, DGKI, IP6K3, CNGA1, NECAB3, GPX2, GUSB, ALG2, COMMD9, IFT57, TNFAIP8, BTNL9, GABRG3, MIR2052, ENTHD1, PATL1, CCDC110, MRPL33, SYTL2, UPP1, SPRR4,
SNORD50B, PLEKHH1, ANP32A, TXNIP, THAP9, SGPP1, ZNF395, IFIH1, GSTTP2, ZNF200, HRH3, TMCC2, SLC12A2-DT, NRP2, FRMD3, OGG1, HYDIN, NKX2-6, RMST, ITLN1, VIPR2, BNC1, ALDH7A1, CYP1A1, BCAS1,
ADAMTS12, SNAP23, AJAP1, MIR9-1, ATAD5, ENTPD3, VWA2, OMP, WDR47, NUDCD3, POC1A, OR1L3, DKK4, SNORD115-28, CAVIN2, SLC33A1, TUBB2B, RECK, MIR423, VN1R4, LCE1C, DPF2, KLKB1, WDR48, HCAR2,
LEPROTL1, MAP3K20, SIX6, CDCA7, ZDHHC21, CTNNA1, DOCK4, ACTN3, GOLGA8A, TRPC6, PCSK2, PPP1CC, LRRFIP2, SCIN, CLRN1-AS1, RCOR1, RGS12, APOC4, CACNB3, RC3H2, WNT3A, ANKEF1, EGLN3, FOXF2, NYX,
PRDM1, CLPP, SUMO1, CSAD, MIR2110, CARMIL1, BAZ2A, NEDD4, DYNLT2B, TOP1P2, ZNF563, SRXN1, ULK4P1, PYDC2, HRH2, AADACL2, IDH3A, GTSE1-DT, RLF, SLFNL1, NME4, LCE3C, AGO3, ENOX1, OR10G2,
ITPRIPL1, OSR2, CHMP1B, RAE1, USP13, ELF2, KRT10, MPPED2, CDCA2, MTERF3, SCAPER, USP26, TAX1BP1, DCAF11, PNRC1, MYO1C, CMTM3, ARHGAP32, STIM1, SBNO1, CD99, TGOLN2, PF4V1, FAM8A1, DPH5,
TRAPPC12, STX6, H2AJ, TCL6, SNX14, CHST4, CA6, ZC3H10, MRPS11, ZNF37BP, SMG6, PRSS55, EHBP1L1, HPYR1, IFNK, MIR1470, SNORD115-37, MINDY1, RPS3, FABP12, TMC1, THBS2, SPRR1A, KIF7, OR52I1,
MKI67, ROMO1, STARD10, ALDH2, RTP1, CTNNAL1, CYC1, MIR613, NKX2-2, ENPP7, KIAA1217, ARGLU1, SLC1A1, DYNLRB1, TLR4, DNAJB4, WSB1, MLNR, SRRM4, SLC17A4, IL15RA, GADD45B, SLC4A1, DAPL1, GP5,
KLF3, OR5K1, KAT6B, PITPNB, AP3S1, AIG1, SLC25A20, OXER1, TMSB4Y, DBT, RERG, MIR340, CST8, FBP1, BABAM2, USP39, CARMIL3, MAFB, SNORA72, GYPB, TRIP10, PALS1, FAM91A1, FAM181A, PLA2G1B,
ZNF160, MYBPH, PCNX2, ZNF805, WDR43, ZNF781, ZNF582, SNORD116-9, GALNT6, COL27A1, SLC5A4, GCC1, LMX1B, KRTAP10-10, OR10K1, FGF6, BTBD7, WDR13, UCP1, CCDC33, FAM13A-AS1, LRGUK, FAF1, RFX7, NOP58,
GLIPR1L2, ZNF565, GRK2, GATC, NEB, RANGAP1, HPCAL1, DRD2, CYBRD1, HAPLN3, CACNA1C, MAP2K1, LCN2, CDK5R1, BOC, DLEU2, AIFM1, KLHDC8A, MTRR, SERPINA10, LRP5L, CYP2U1, SNX21, GSTM2, SLC22A8,
OR5H6, RPL7, ANKRD33B, RTN4, SMC6, RNF5P1, UBAP1, HDAC9, THPO, TUSC3, H3C8, CACNG6, TBC1D4, DRAP1, LIG1, PTPN20, RGPD5, OR2A14, CNOT6L, PDCD7, IRX5, RPF1, SNORD12, MACROD1, ABHD5,
CCDC191, PIGB, CETN4P, CBL, RNF17, PPP1R12A, TNKS2, TPTE2P1, SULT1C4, COQ7, NUP107, SLC30A10, BTBD17, RASL12, OR51D1, DHRS1, ERCC8, MIR30B, SERPINB4, B9D1, SAMD4B, NOXO1, ENTPD2, TMEM140, SLC35C1,
ERGIC1, YWHAEP7, GGN, CBLL2, CAPN9, METTL6, BAALC, CLTRN, GAP43, CXCL1, MTBP, DPY19L2P2, SCARNA2, FLCN, GAB2, SNORA38B, CHST11, IGBP1, RGS20, SYT14, ACADSB, UBALD1, PLA2G6, POFUT1, TSPO,
SARS2, GPRIN3, LEP, ADH6, SCARF2, KYNU, ZFP36L2, DCLRE1B, IFNLR1, TM9SF3, ZNF677, PTGS1, GIP, ANKRD42, PDK1, RNASE1, CDHR3, HERPUD1, PIK3R4, TCN1, CLDN15, ARMC2, CARMIL2, SPAG4, SSBP1,
ABCC1, RASGRF1, RGMA, TBX2, LSR, CCT6A3P, TYW2, KLRF1, UBE2Q2, TECTA, SLC7A9, WIZ, MATN2, EGLN1, ST8SIA5, NPEPL1, LGI1, RFX8, MTX2, SPDYE5, PSMG4, ITGA6, PDZRN3, SMARCA2, IGFL1,
MAP3K11, PRKDC, ITGB1, PRDM14, USP50, TM7SF3, SCUBE2, SFXN2, PTPRF, PLIN1, EXOG, MIR548F1, ARHGEF37, MIR1538, CGNL1, AP4B1, GPR17, PKNOX2, FAM149A, KLF6, INPP5A, HCRTR1, NIN, CCDC88B, ORMDL1,
ETFA, BMP4, SCPEP1, CPO, SNORD109B, RABGAP1L, ZNF546, PAK5, XRCC6, LINC03122, ZBTB34, ULK3, SCAI, GPD1L, EEPD1, SCML1, UQCRC2, MOCS3, SNORD1C, NCOA2, CCL7, TARS1, NFE2, DENND5B, GBE1,
MRPL44, HS6ST2, NUTM2F, PHF12, PSMA4, ACYP1, GRHL2, ADGRD1, HSCB, KIAA0232, NSUN5P2, AGGF1, ITGB4, TSNAXIP1, RABGGTB, PGM2, FHAD1, ENPP2, DACT1, ZBTB24, NLRC5, HABP4, H2AC1, ATP8A1, ZDHHC23,
ADAMTS8, H4C2, NR2F1, CTAGE6, KLK2, GPRIN1, TMEM11, FAM9C, SOCS3, TTYH3, THUMPD2, HSPA7, GM2A, ZFP64, BCL10, EDDM3B, RPL36AL, MED17, ITPRID1, GMNN, ANKRD45, FAM13B, WNT5A, CATSPER3, NUDT7,
HK3, NRADDP, KLC1, SNX31, DMRTA1, SCNN1B, PRKG1, TKT, MIR718, PRLH, STT3A, ATXN10, ZNF595, ZNF362, PDIA3, AGR2, ADI1, SRRM1, BCAP31, F2RL3, SLC14A1, SPRR2F, PDE6H, MICAL1, PLCG2,
ITIH6, WFDC10B, VEPH1, RPS6KB2, SLC1A2, KLF2, SLC13A4, RDH11, CC2D2A, PSMA5, SLC6A5, PCLAF, SNORA80A, SLC5A12, PFKFB4, ANKRD34C, SPARC, MC5R, SNORD87, KIR2DS4, IL37, NFATC2, CKMT1B, TMED4, LZIC,
TSHZ1, NNMT, PSG8, SPRR2G, MIR320C1, COL4A1, CXCL2, UGP2, HOXD8, EXOC1, AKAP8, SDR39U1, CD164, PHLDB2, EFHB, MRE11, SNORD115-46, KASH5, SLC9C2, SLC25A3P1, EYA2, MIER3, RPN1, APOC2, HOXD1,
AP3M2, CDK8, PON3, RAB1B, MYO1E, TCAM1P, SLC22A2, ZNF768, NANOG, ZSCAN2, METTL21A, SPRR2C, UBE2L6, TM9SF2, PTN, SLC46A1, EGFR, ZNF579, ADAM20, GPR149, ATP6V1H, SNX30, SCAMP3, DYRK1B, LIFR,
ADRB2, LAMA5, ERCC4, LGALS3, INCENP, SQOR, ATG12, BBS1, OR7E37P, BTN3A3, ELL2, ANXA2P2, PGPEP1L, AKR7A2, RAD9A, STRA6, MSL1, FLI1, ZNF480, ALKBH3, KRTAP19-8, SNRPA, DOP1A, ABHD12, PIK3C2B,
PEX3, SNTN, TBCK, SNORD115-44, FHIP1B, OSBPL9, MMP2, PTCD2, CHERP, DUT, NDUFS2, NUP62, CAPN1, GNA13, IFNAR1, UVRAG, SMPD1, PKD1L1, SPHAR, UTS2, USP31, KRTAP15-1, WFDC21P, H4C9, SMC4,
ABCA9, PSMD9, PIGP, GALR1, STIP1, ENTREP1, SENP1, SLAIN2, NR3C2, VTI1A, SLC38A9, TOM1L1, RRAGD, FTH1, RHPN2, CYP1A2, ZNF566, PRKAG1, PWP1, XKR8, ZKSCAN8P1, PART1, CNIH3, LPIN2, TM4SF19,
NEMP1, MSH3, ZBTB44, RTN4IP1, TP53TG1, PPIAL4F, OR2A25, CAV2, MED8, POP7, TF, ZFYVE9, TMEM17, ZNF483, PPP1R2, KRT75, MYH4, GSG1, IGSF8, KIR2DL1, CDH5, FGF2, SLC9A6, CALML5, RPS6KA6,
OR9Q2, EPB41L2, FHIT, ZNF835, CERT1, EPS8, ATP5F1EP2, CSGALNACT1, NUAK2, PAPPA2, SNORA14A, IQCH, TMEM255A, CHPF2, E2F3, SON, TCP11L2, SLC38A1, PARVA, BRD7, PC, PWWP2A, KCNJ6, KRTAP10-5, ALOXE3,
BAX, PTPN22, DDX3X, TRIAP1, SORBS2, RNU11, GOLGA6D, CD180, TBX5, CDH24, PYGO1, RAP1B, ADH4, TRARG1, OR4M1, BMP6, SLC22A15, MYEF2, LRP5, VWA3A, TMEM121B, QKI, VN1R2, RASAL2, CAPG,
RND3, AGPAT3, CTNND1, IP6K2, OR2A20P, S100A12, SHISA3, OAS1, ANGPTL1, SLC25A36, NDRG1, MCFD2, ZNF341, PCBP1, SPATA2, SCARNA3, XKR5, VPS8, HACD1, LRRN4, DNAJB3P, ST6GALNAC5, GOLGA2P5, TNIK, COL25A1,
GMDS, HPD, MDM2, PPP1R2B, CEP83, RGL4, PIAS3, TSGA10IP, GLT8D2, MND1, NR1H4, PCGF2, FFAR4, MIR103A2, IARS1, KRABD4, RCCD1, BHMT2, LRTM1, RFX3, CAPN13, WWC1, BTD, LUZP4, RAG2,
ERICH6B, GUCY2D, SLC35H1, DNAAF10, SLC25A4, GUCY1A1, REPIN1, ZBTB8A, BCYRN1, PPP1R9B, PSEN2, MIR2278, YDJC, LARS2, ST14, TDRD6, TMEM198, PDLIM3, UBIAD1, MIR515-2, ZNF740, LRRFIP1, ACTL6A, OGFOD2, NIP7,
SNAR-I, KCNQ1, POU5F2, TPK1, FAM167B, GC, SBK2, GSTA3, CALHM6, EFR3B, RCL1, LMNTD1, PDHX, RALY, SNX4, DENND1A, ME2, GNPNAT1, DEFA1, RFT1, WNK2, VPS26C, LIMD1, HEBP2, ADAMTS7,
CYMP, HELZ, EIF4E, CLUH, PPT1, ATP6V0D1, TP53I11, JPT1, FLII, PAXIP1, DOLPP1, IFI27, PFDN1, NAPEPLD, LCK, WNT2, DTD1, CCL3L1, CLC, IFNA5, PPBPP2, ZNF641, PRPF3, KIF24, RNF185,
TMEM138, CHMP2A, PRAMEF20, MTMR11, COLGALT2, RBM45, MIER1, RETNLB, NEIL2, TMEM170B, EIF3H, RPL10A, BTBD1, ZBTB32, OR8H1, TCP10L, CASQ2, ZNF93, CYP4B1, REG1A, IGF1, OR10T2, COL22A1, DNAJC19, OPALIN,
SHPK, REM1, EFL1, BEND7, FXYD2, CASC3, NOTCH3, RREB1, CDK2AP1, HSD3B2, TP53INP1, SPRED3, LMBR1, GGCT, MFSD2B, METTL27, MIR1205, FGA, KTN1, MIR1243, PPP1R3G, PLXNC1, TM7SF2, STRC, ARMC7,
KIF23, ERMP1, SIGLEC8, PDLIM5, SUFU, ZNF32, SLC20A2, AFG2A, H4C14, INHBB, IFNL3, PTOV1, MAN1A2, KIFBP, MSL3B, ACAN, CYTH3, SFRP1, TMEM220, WHAMMP2, DHRS4L1, CD300E, HEYL, FZD5, PLAAT2,
KCTD4, ASIC2, NCKAP1L, NPY1R, NRP1, C5orf63, PDE12, MIR101-2, RNPEP, SPRR2B, MAGEL2, ASB6, BHLHE40, FAM53C, YIF1B, LRRC37B, PDE8B, OR52M1, TRMT10A, PRG3, STIMATE, VAMP3, ZNF438, MIRLET7I, COL10A1,
ADARB2, TMEM38B, RAB30, GUCA1A, SNORA70F, FAM110C, ACOX3, TNN, ZZZ3, SIN3A, PTK2, INAFM1, CEACAM6, ALPI, ANXA2, C8B, CXCL5, MIR367, XRCC1, CITED1, WLS, KIF20A, CENPK, SDC4P, CCNL1,
HCLS1, ZNG1B, IQGAP2, RIPPLY3, IQCN, TMC7, NIBAN1, IL2RA, EIF3D, TPRKB, TTLL11, GXYLT1, NGDN, USP7, GBP6, POU5F1B, HMGA2, NOM1, HNRNPH1, LSM4, TSPAN6, PPARA, ZNF329, GLUD1, HAO1,
SLC25A15, RBX1, SPATA31D5P, RAD51C, SRPK1, TPP2, CRYAA, TRAF3IP2, RNF31, INSYN2B, TAGLN, APBA2, SDHA, SLC36A1, ZNHIT2, TESMIN, HTR1D, KCTD21, SLFN12, CAPN10, NDUFB2, SFTPB

Experiment (factor, PMID, method, cell type, species): AR 20517297 CHIPSEQ VCAP HUMAN
